methionine metabolic process (GO:0006555)
Caenorhabditis elegans, WormEnrichr library GO Biological Process AutoRIF Predicted zscore

Set type: genes predicted for the term from their co-expression with genes already linked to it

Genes (200):
abts-3, ace-2, acs-5, acy-3, adt-2, akap-1, alh-3, alp-1, ampd-1, atgp-1, azin-1, bam-2, bar-1, blmp-1, C14H10.3, C18B2.5, C26D10.6, C33D9.3, C34B4.2, C34F6.10, camt-1, catp-7, cdh-1, ceh-18, cpna-1,
cpna-2, ctsa-2, daf-12, daf-4, daf-5, dapk-1, deb-1, dec-7, dep-1, DH11.2, dhcr-24, dlk-1, dnbp-1, dpf-1, dre-1, drh-2, eat-6, egl-10, egl-15, egl-19, egl-4, egl-44, egl-8, emb-8, eps-8,
ets-4, F07A11.4, F09B12.3, F13D2.1, F21D12.3, F23B12.4, F28C1.3, F32B5.6, F32B5.7, F41C3.2, F43B10.1, F44A6.5, F45D3.2, F46G10.2, F55H12.3, F59E12.6, fozi-1, gcy-28, gei-1, gfrl-1, gly-6, gon-1, gon-2, haf-4, haf-9,
hda-4, hif-1, hir-1, ifb-1, ifb-2, ifd-1, ifo-1, ifp-1, itx-1, jph-1, K02A6.3, K02F3.2, kcc-1, kcc-2, kin-1, kin-2, kin-29, klf-1, klp-4, let-756, lfe-2, lim-9, lin-14, lin-59, lpin-1,
M04C3.1, madf-9, mak-1, maph-1.1, math-26, mca-2, mca-3, mct-3, mct-4, mef-2, metr-1, mlk-1, mml-1, mnk-1, mpz-1, mrp-1, mthf-1, mxl-3, myrf-1, ncr-1, ncs-2, ncx-1, ncx-2, ndnf-1, nep-2,
nep-22, nhl-1, nhr-114, nhr-41, nhr-45, nhr-88, nhx-2, nhx-8, nkb-1, nkb-3, nrfl-1, oac-46, pan-1, par-1, pat-12, pat-2, pcp-1, pcp-3, pde-4, pde-6, pept-1, pes-7, pitp-1, pkg-2, plc-1,
pmp-5, prmn-1, ptp-1, ptr-14, ptr-21, R07E3.1, rig-6, rskn-2, saeg-1, scav-1, slc-5A12, sma-10, sma-9, smp-2, soc-2, spv-1, srr-4, swt-3, T12D8.9, T13H5.1, T23F2.2, T28D6.4, tax-6, tent-5, tmem-24,
tpa-1, trak-1, tub-2, unc-103, unc-105, unc-13, unc-22, unc-36, unc-49, unc-53, unc-68, unc-73, unc-82, unc-83, unc-89, uso-1, vab-19, wdr-62, xdh-1, Y43F4A.1, Y54F10AM.8, Y70G10A.3, ZC190.4, ZK121.2, ZK470.2
